Organism: Schizosaccharomyces pombe
Source: Gene Ontology annotations
Aspect: cellular component
Evidence codes: IBA biological aspect of ancestor; IDA direct assay; IEA electronic annotation; IPI physical interaction

Genes annotated directly (2):
- bch1 (ChAPs family protein): part of, IPI PMID:27974503; IPI with cfr1 PMID:27974503; IBA; IEA
- cfr1 (CHS5-like protein Cfr1): part of, IDA PMID:27974503; IPI PMID:27974503; IBA

GO term: exomer complex
A protein complex that acts as a selective cargo adaptor mediating the selective transport of specific membrane proteins from the trans-Golgi network (TGN) to the plasma membrane.
Identifier: GO:0034044
Parent terms: is a protein-containing complex; part of Golgi apparatus; part of trans-Golgi network transport vesicle
